Set: brefeldin A BOSS
Species: Homo sapiens
Database: Enrichr library DSigDB
Set type: genes related to a drug: targets, kinase assay hits, perturbation signatures and literature links
Resource: http://tanlab.ucdenver.edu/DSigDB/DSigDBv1.0/

Genes (70):
- RNASEH2A (ribonuclease H2 subunit A)
- IL1B (interleukin 1 beta)
- IDH1 (isocitrate dehydrogenase (NADP(+)) 1)
- GMNN (geminin DNA replication inhibitor)
- F3 (coagulation factor III, tissue factor)
- NR2E3 (nuclear receptor subfamily 2 group E member 3)
- SLC6A19 (solute carrier family 6 member 19)
- CASP3 (caspase 3)
- RAB7A (RAB7A, member RAS oncogene family)
- NR5A1 (nuclear receptor subfamily 5 group A member 1)
- MDM2 (MDM2 proto-oncogene)
- IL6 (interleukin 6)
- ARF1 (ARF GTPase 1)
- MDM4 (MDM4 regulator of p53)
- TNF (tumor necrosis factor)
- NCOA3 (nuclear receptor coactivator 3)
- OPRD1 (opioid receptor delta 1)
- NR0B1 (nuclear receptor subfamily 0 group B member 1)
- ATF6 (activating transcription factor 6)
- CRELD2 (CRELD disulfide isomerase 2)
- XBP1P1 (X-box binding protein 1 pseudogene 1)
- PAX8 (paired box 8)
- MITF (melanocyte inducing transcription factor)
- HK1 (hexokinase 1)
- IL5 (interleukin 5)
- HSPA5 (heat shock protein family A (Hsp70) member 5)
- SMAD3 (SMAD family member 3)
- IFNA1 (interferon alpha 1)
- APP (amyloid beta precursor protein)
- TRAPPC9 (trafficking protein particle complex subunit 9)
- GJA1 (gap junction protein alpha 1)
- PTK2B (protein tyrosine kinase 2 beta)
- PTGES2 (prostaglandin E synthase 2)
- IL10 (interleukin 10)
- OPTN (optineurin)
- KCNJ2 (potassium inwardly rectifying channel subfamily J member 2)
- HPD (4-hydroxyphenylpyruvate dioxygenase)
- CDT1 (chromatin licensing and DNA replication factor 1)
- ATP8A2 (ATPase phospholipid transporting 8A2)
- ABCA1 (ATP binding cassette subfamily A member 1)
- SLC5A1 (solute carrier family 5 member 1)
- LEP (leptin)
- PRDX2 (peroxiredoxin 2)
- RASGRF1 (Ras protein specific guanine nucleotide releasing factor 1)
- KDR (kinase insert domain receptor)
- PRNP (prion protein (Kanno blood group))
- NR5A2 (nuclear receptor subfamily 5 group A member 2)
- CEBPZ (CCAAT enhancer binding protein zeta)
- CD4 (CD4 molecule)
- OPRM1 (opioid receptor mu 1)
- TDP1 (tyrosyl-DNA phosphodiesterase 1)
- INS (insulin)
- CDKN2A (cyclin dependent kinase inhibitor 2A)
- SAR1A (secretion associated Ras related GTPase 1A)
- SLC25A20 (solute carrier family 25 member 20)
- ARF6 (ARF GTPase 6)
- MTG1 (mitochondrial ribosome associated GTPase 1)
- NFE2L2 (NFE2 like bZIP transcription factor 2)
- RAB1A (RAB1A, member RAS oncogene family)
- HIF1A (hypoxia inducible factor 1 subunit alpha)
- SGK1 (serum/glucocorticoid regulated kinase 1)
- EPAS1 (endothelial PAS domain protein 1)
- P2RY2 (purinergic receptor P2Y2)
- ATP1B1 (ATPase Na+/K+ transporting subunit beta 1)
- CFTR (CF transmembrane conductance regulator)
- JAK2 (Janus kinase 2)
- TFAP2A (transcription factor AP-2 alpha)
- MAPK3 (mitogen-activated protein kinase 3)
- WDTC1 (WD and tetratricopeptide repeats 1)
- NR2F2 (nuclear receptor subfamily 2 group F member 2)
